GO term: TRAPPII protein complex
Species: Xenopus tropicalis
Database: Gene Ontology annotations
Description: A complex that mediates intra-Golgi traffic, Golgi exit, endosome-to-Golgi traffic, and the trafficking of autophagy proteins from Golgi to the phagophore assembly site. Binds to a component of the COPI coat. In yeast it includes the following subunits: Bet3 (as homodimer), Bet5, Tca17, Trs20, Trs23, Trs31, Trs33, Trs65, Trs120, Trs130. The whole complex is thought to dimerize with itself.
Identifier: GO:1990071
Parent terms: is a TRAPP complex; part of endosome; part of Golgi apparatus
Aspect: cellular component
Evidence codes: IBA biological aspect of ancestor; IEA electronic annotation

Genes annotated directly (3):
- trappc10 (trafficking protein particle complex subunit 10): part of, IEA; IBA
- trappc14 (trafficking protein particle complex subunit 14): part of, IBA
- trappc5 (trafficking protein particle complex subunit 5): part of, IBA
